Organism: Danio rerio
Source: FishEnrichr library GO Biological Process 2018
Set type: genes annotated to a Gene Ontology biological process

Genes (9):
cdipt, dot1l, mllt10, ptbp1a, tcf7l2, tert, tnfa, tp53, uhrf1

Gene list: maintenance of gastrointestinal epithelium (GO:0030277)
